Organism: Homo sapiens
Source: DGIdb

Targets (26):
- NTF3 (neurotrophin 3): NCI
- NFE2L2 (NFE2 like bZIP transcription factor 2): NCI
- SLPI (secretory leukocyte peptidase inhibitor): NCI
- CCL8 (C-C motif chemokine ligand 8): NCI
- VHL (von Hippel-Lindau tumor suppressor): NCI
- APOE (apolipoprotein E): NCI
- DEFA4 (defensin alpha 4): NCI
- OXTR (oxytocin receptor): NCI
- NOP2 (NOP2 nucleolar protein): NCI
- CYP1A2 (cytochrome P450 family 1 subfamily A member 2): NCI
- CCR3 (C-C motif chemokine receptor 3): NCI
- WT1 (WT1 transcription factor): NCI
- SLC2A3 (solute carrier family 2 member 3): NCI
- MGMT (O-6-methylguanine-DNA methyltransferase): NCI
- NTRK1 (neurotrophic receptor tyrosine kinase 1): NCI
- LTB4R (leukotriene B4 receptor): NCI
- TGFBR3 (transforming growth factor beta receptor 3): NCI
- JUNB (JunB proto-oncogene, AP-1 transcription factor subunit): NCI
- CXCL8 (C-X-C motif chemokine ligand 8): NCI
- FGR (FGR proto-oncogene, Src family tyrosine kinase): NCI
- TACR1 (tachykinin receptor 1): NCI
- FAS (Fas cell surface death receptor): NCI
- ABCC1 (ATP binding cassette subfamily C member 1 (ABCC1 blood group)): NCI
- BDNF (brain derived neurotrophic factor): NCI
- IRF1 (interferon regulatory factor 1): NCI
- MATK (megakaryocyte-associated tyrosine kinase): NCI

Compound: RECOMBINANT CYTOKINE
